Organism: Rattus norvegicus
Source: Alliance of Genome Resources disease annotations
Evidence codes: IEA electronic annotation

Associated genes (1):
- Sparc (secreted protein acidic and cysteine rich): implicated via orthology, IEA based on SPARC (Hsa)

Disease: osteogenesis imperfecta type 17
An osteogenesis imperfecta that has material basis in mutation in the SPARC gene on chromosome 5q33.
Identifier: DOID:0110338
Synonyms: OI17; osteogenesis imperfecta type XVII; SPARC-related condition
Parent terms: is a autosomal recessive disease; is a osteogenesis imperfecta
